GO term: iduronate-2-sulfatase activity
Species: Gallus gallus
Database: Gene Ontology annotations
Description: Catalysis of the hydrolysis of the 2-sulfate groups of the L-iduronate 2-sulfate units of dermatan sulfate, heparan sulfate and heparin.
Identifier: GO:0004423
Synonyms: iduronate-2-sulphatase activity
Parent terms: is a sulfuric ester hydrolase activity
Aspect: molecular function
Evidence codes: IBA biological aspect of ancestor; IEA electronic annotation

Genes annotated directly (1):
- IDS (iduronate 2-sulfatase): enables, IEA; IBA
